Gene list: PMC4882864-40478 2016 323 MOESM16 ESM.xlsx-1 List Of AP1 targets-Unnamed 1 JUN
Species: Homo sapiens
Database: Enrichr library Rummagene transcription factors
Study: PMC4882864
Set type: gene sets mined from supplementary tables of open-access papers
Resource: https://rummagene.com/

Genes (30):
DPYS, SPRR1A, NPPA, TP53, EGFR, CSTA, TNFAIP6, ETS1, IVL, GGT2P, SPRR3, HEY1, GGTLC1, CD44, GGT3P, NOS3, FGF7, SERPINE1, KRT13, GGTLC2, FAS, DUSP5, ITGA2, FASLG, IL2,
BCL3, GGTLC3, CCND1, GGT1, KRT4
